positive regulation of endocytosis (GO:0045807)
Caenorhabditis elegans, WormEnrichr library GO Biological Process 2018

Set type: genes annotated to a Gene Ontology biological process

Genes (9):
tag-138, mca-3, mtm-3, dab-1, Y18D10A.22, chc-1, sel-2, nekl-2, hipr-1
